Transcription factor: Gata4 (GATA binding protein 4) (part 4 of 5)
Species: Mus musculus
Database: UniBind robust binding sites
Method: ChIP-seq peaks with a well-placed motif match, within 1000 bases of a transcription start site; from most of the collection's experiments

Genes with a site, most supported first, continued:
AU040972, Rab11fip4os2, ENSMUSG00000084969, Mir193a, Suz12, Rnf135, Cdk5r1, Gm11418, Ccl8, Cct6b, Zfp830, Lig3, Rffl, Rad51d, ENSMUSG00000083161, Mmp28, Ccl4, Wfdc21, Heatr6, Dusp14, Gm37391, Lhx1, ENSMUSG00000088136, Bcas3, Med13,
Cltc, Dhx40, Ppm1e, ENSMUSG00000095969, ENSMUSG00000099291, ENSMUSG00000104856, Gm11489, ENSMUSG00000098925, ENSMUSG00000105115, Septin4, Rnf43, ENSMUSG00000085972, Supt4a, Mks1, Gm15892, Mrps23, 4930556N13Rik, Scpep1, Ankfn1, Tmem100, Gm11494, ENSMUSG00000077706, Gm11498, ENSMUSG00000064743, Utp18,
Mbtd1, Tob1, Wfikkn2, Abcc3, Cacna1g, Acsf2, A430060F13Rik, Ppp1r9b, Pdk2, Gm11522, Phospho1, Gm11535, Hoxb13, ENSMUSG00000078706, Hoxb9, Hoxb6, Hoxb4, ENSMUSG00000075589, Hoxb3os, Snx11, Tbkbp1, Kpnb1, Mrpl45, Arhgap23, Snora21,
Rpl23, Fbxo47, Gm11630, Arl5c, Cacnb1, Gm11629, Med1, Ikzf3, Zpbp2, Thra, Msl1, Gm12359, Wipf2, Cdc6, Gm11940, Krt12, Krt20, Krt23, Krtap4-2, Gm14193, Hap1, Klhl11, Kat2a, Stat3, Cavin1,
Coasy, Mlx, Retreg3, Tubg1, Psme3, Aoc3, ENSMUSG00000076227, ENSMUSG00000082478, Gm11618, G6pc1, Rundc1, Gm27029, Ptges3l, Rnd2, Nbr1, Brca1, LOC666331, Arl4d, Meox1, Mpp3, Ubtf, Fam171a2, Itga2b, ENSMUSG00000082487, Ccdc43,
Dcakd, Map3k14, ENSMUSG00000078635, Arhgap27, ENSMUSG00000085733, Gosr2, C130046K22Rik, Wnt9b, Gm11622, Mrc2, Tanc2, Gm11653, Dcaf7, Strada, Ddx42, Ccdc47, Prr29, ENSMUSG00000083356, 1810010H24Rik, Gm11714, ENSMUSG00000086078, Cep112, Rgs9, Gm11696, Wipi1,
Abca9, ENSMUSG00000085985, Sox9, Cog1, Mtnap1, Vcf1, 1700001J04Rik, 4932435O22Rik, Ttyh2, Gprc5c, Nat9, Slc38a12, Otop2, Cdr2l, Kctd2, Mir3968, Sumo2, Recql5, Sap30bp, Unc13d, Mrpl38, Acox1, Ten1, Ubald2, Rpl36-ps1,
Sphkos, Snord1a, Snord1b, Jmjd6, Mettl23, Gm11731, Sec14l1, Gm11729, Tnrc6c, 6030468B19Rik, Tha1, Socs3, C1qtnf1, Gm11747, ENSMUSG00000085548, Gm11752, Rnf213, Endov, A930037H05Rik, Chmp6, Sirt7, Mir6936, Notum, Aspscr1, Dus1l,
Csnk1d, Rab40b, Fn3krp, Fn3k, Tbcd, Gm12589, Rab10, Dtnb, Dnmt3a, Adcy3, Gm48210, ENSMUSG00000111916, Itsn2, Gm3625, Fkbp1b, Ubxn2a, Atad2b, Gm48633, Gm48076, 1700022H16Rik, Gm48792, ENSMUSG00000103287, Rad51ap2, Gm48187, Rpl21-ps2,
ENSMUSG00000113188, Lratd1, Mir6387, Trib2, ENSMUSG00000097580, Gm36372, Greb1, Gm48227, E2f6, Slc66a3, Odc1, Gm22748, ENSMUSG00000113093, Gm49326, 5730507C01Rik, Gm48398, Gm48693, ENSMUSG00000114129, Gm49700, Cpsf3, ENSMUSG00000062352, Grhl1, Klf11, Cys1, Rrm2,
ENSMUSG00000113774, Gm47705, Gm47713, Gm29968, 4930549C15Rik, Gm47799, ENSMUSG00000113616, Dcdc2c, Gm48905, Sh3yl1, Acp1, Lamb1, Dld, Gm48524, Hbp1, Gm33308, Sypl1, 4933406C10Rik, Twist1, Ahr, Gm48236, 9130015A21Rik, Gm46317, Tspan13, Agmo,
Scin, Gm47954, ENSMUSG00000113420, Dnajb9, Mir5627, Nova1, Gm2089, Heatr5a, Gm47399, Gm47488, ENSMUSG00000088386, Gm47552, Gm10465, Gm6218, Eapp, Baz1a, Gm20403, Ppp2r3c, Prorp, Nkx2-9, ENSMUSG00000089894, Foxa1, Sec23a, Gemin2, Trappc6b,
Togaram1, Gm47869, ENSMUSG00000113674, Gm47454, Gm19176, Rps29, ENSMUSG00000099021, ENSMUSG00000105788, ENSMUSG00000106279, Vcpkmt, Cdkl1, ENSMUSG00000020992, Atl1, Map4k5, Pygl, ENSMUSG00000113302, Gm47290, Gm48866, Psma3, ENSMUSG00000087109, 4930404H11Rik, Gm7985, ENSMUSG00000113143, Dhrs7l, Ppm1a,
Six1, Akap5, Fut8, ENSMUSG00000112150, Gphn, Gm48226, Pals1, Gm48780, Vti1b, Rad51b, Gm47752, ENSMUSG00000112701, 1700085C21Rik, Dcaf4, Zfyve1, Rbm25, Gm47681, Numb, Riox1, Gm26571, Acot2, Fam161b, Coq6, D030025P21Rik, Eif2b2,
Acyp1, Zc2hc1c, Nek9, Gm47817, ENSMUSG00000113249, Gm47901, Tgfb3, Gm48008, Ift43, Tmem63c, Gstz1, Tmed8, Gm47742, ENSMUSG00000077096, Sel1l, ENSMUSG00000111885, Gm40893, Ptpn21, ENSMUSG00000113196, Eml5, Ttc8, Gm47109, Gm47116, 4930474N09Rik, Gm47139,
Gm47132, Psmc1, Gm49703, Rps6ka5, Gpr68, Ppp4r3a, D130020L05Rik, Atxn3, Mir1936, Ubr7, Gon7, Gm28051, Unc79, Fam181a, Asb2, ENSMUSG00000055271, Serpina6, Serpina3a, Serpina3n, Dicer1, Clmn, Gm28875, Gm47648, D430019H16Rik, Papola,
Ccnk, Yy1, Gm34220, Gm47980, ENSMUSG00000112940, Gm34667, Gm19605, Dync1h1, Gm35558, Mok, 4921507G05Rik, Rcor1, Cdc42bpb, Tnfaip2, Eif5, 2810029C07Rik, Ckb, Klc1, Zfyve21, Xrcc3, ENSMUSG00000113088, Atp5mj, Gm38123, Tmem179, Crip2,
Crip1, Tedc1, ENSMUSG00000065685, Esyt2, Gm48079, Dnah11, D230030E09Rik, Sp8, Gm48530, Gdi2, Gm47450, ENSMUSG00000080562, Gm46401, ENSMUSG00000077971, Gm48375, Idi1, Gm48574, Gm48887, Gm48869, Gm48888, Chrm3, Mtr, Actn2, Gm48783, Psma2,
Mrpl32, B230303A05Rik, A530046M15Rik, Gm48503, ENSMUSG00000094754, Mplkip, Mir466i, Vps41, Stard3nl, Gm42683, Gm47727, Trim27, Zscan26, Zkscan4, H3c10, H4c12, H2bc22, H2ac22, ENSMUSG00000106281, H4c18, ENSMUSG00000081576, ENSMUSG00000105839, Vmn1r-ps128, Gm11333, ENSMUSG00000104750,
H4c8, Gm11335, H3c8, H3c7, H2bc9, H2bc7, H2ac7, H4c4, H2ac6, ENSMUSG00000088030, ENSMUSG00000104997, Hfe, H2ac4, H3c2, ENSMUSG00000106203, Slc17a1, Cmah, ENSMUSG00000084788, Ripor2, BC005537, Gpld1, LOC118568034, Prl, Gm47888, 2610307P16Rik,
Irf4, Hus1b, Gm11373, ENSMUSG00000085620, ENSMUSG00000087220, ENSMUSG00000086144, Gmds, ENSMUSG00000113965, Serpinb1a, Serpinb6b, Gm47662, Serpinb9, Serpinb9d, Serpinb9g, Gm11393, Gm6093, Gm47916, Gm17083, Gm47086, Slc22a23, Gm6129, Gm47127, Eci3, Gm40910, Gm48763,
ENSMUSG00000114746, ENSMUSG00000114732, Dsp, Bmp6, ENSMUSG00000114638, Slc35b3, ENSMUSG00000096932, Gm47039, Tfap2a, Smim13, Gm10790, ENSMUSG00000088527, Sirt5, Ranbp9, Gm7214, Rnf182, Gm33489, Mylip, 5033430I15Rik, Atxn1, Kif13a, Dek, ENSMUSG00000114681, 4930471G24Rik, ENSMUSG00000114959,
Gm48648, Mirlet7a-1, Mirlet7f-1, Ptpdc1, Rpl17-ps6, Bicd2, Omd, Spin1, Gm32834, ENSMUSG00000063166, 4833439L19Rik, Cltb, Faf2, Uimc1, Nsd1, Rab24, Mxd3, Mir6944, B4galt7, Caml, Pcbd2, Pitx1, Cxcl14, Fbxl21, Lect2,
Ubqln1, Mir7-1, ENSMUSG00000114208, Gm34354, Gm34672, Naa35, Spata31d1b, Gm48396, A530065N20Rik, Gm35333, Gm48500, Dapk1, Ctsm-ps, ENSMUSG00000113626, Gm3325, Zfp808, ENSMUSG00000113637, Fbp2, Gm47586, Hsd17b3, Slc35d2, Zfp367, Gm47513, Habp4, Prxl2c,
Ctsl, Ptdss1, Mterf3, Gm28557, Gm48732, Zfp457, Zfp874a, Gm38307, Zfp87, Gm26965, Zfp729b, Gm48894, Gm48556, Adcy2, ENSMUSG00000113121, Gm48593, ENSMUSG00000051805, Gm17108, Ube2ql1, Gm26018, ENSMUSG00000113909, Irx1, Irx2, ENSMUSG00000093587, Gm8062,
Exoc3, ENSMUSG00000090004, Zfp825, Gm49763, Erap1, Gm8288, Gm24163, Slf1, 2210408I21Rik, Nr2f1, ENSMUSG00000114522, Lysmd3, Polr3g, Mblac2, Mir9-2, ENSMUSG00000102969, ENSMUSG00000089940, Gm18518, ENSMUSG00000091419, A830009L08Rik, Acot12, 4833422C13Rik, Zcchc9, Mtx3, A630019I02Rik,
Tent2, Homer1, Jmy, Bhmt, ENSMUSG00000093106, Gm15907, Scamp1, Wdr41, Pde8b, Zbed3, Aggf1, Gm48730, F2rl2, Hmgcr, Enc1, ENSMUSG00000114425, Gm5086, Btf3, Gm9828, Gm47550, Gm47057, Map1b, Gm26559, Naip2, Marveld2,
Gm47533, Gm54655, ENSMUSG00000064455, Gm16416, Nln, Sgtb, ENSMUSG00000084860, ENSMUSG00000114326, Rgs7bp, Gm25631, ENSMUSG00000059877, Gm48684, Zswim6, ENSMUSG00000114775, 3110015C05Rik, Mier3, Gm15326, ENSMUSG00000088991, Gm48876, Gm48879, Il31ra, Ddx4, Gm47827, Mtrex, Dhx29,
ENSMUSG00000074650, Esm1, Snx18, Mocs2, 4833420G17Rik, ENSMUSG00000025450, Tmem267, 3110070M22Rik, Nim1k, ENSMUSG00000114369, Gm3667, Gm48595, Gm48601, Fezf2, ENSMUSG00000114480, Gm48857, Lrrc3b, B230110C06Rik, ENSMUSG00000114296, Rpl15, Nkiras1, Ube2e2, Nid2, Dnajc9, Myoz1,
Mir6946, Pofut4, Ndst2, ENSMUSG00000088456, Dusp13b, Comtd1, Zfp503, C130012C08Rik, Gm46443, Gm52995, E330034G19Rik, Gm53005, Gm47906, ENSMUSG00000104183, Gm24031, Arf4, ENSMUSG00000090861, Pde12, ENSMUSG00000096052, Mir7672, Asb14, Appl1, Arhgef3, ENSMUSG00000093034, Tasor,
Gm25697, Gm18398, ENSMUSG00000109849, Gm48004, Selenok, Prkcd, Sfmbt1, Itih4, Itih3, Itih1, Pbrm1, Gnl3, Nt5dc2, Stab1, Capn7, ENSMUSG00000057606, Hacl1, Btd, Gm49387, Galnt15, Gm18909, Gm23946, Drgx, Arhgap22, A630023A22Rik,
Gm17110, Wapl, ENSMUSG00000065894, ENSMUSG00000089901, Txndc16, Gpr137c, ENSMUSG00000115209, ENSMUSG00000115275, Gm49123, Bmp4, Cdkn3, Gm48933, Gmfb, Mapk1ip1l, Ktn1, 4930538L07Rik, ENSMUSG00000021846, Gm49310, Gm49307, Otx2, Gm36146, Gm38316, Rnase11, Rnase6, Ang2,
Slc39a2, Ndrg2, Rnase13, Gm22354, Rpgrip1, Supt16, Mettl3, Sall2, Traj59, Traj61, Traj60, Traj39, Traj37, Traj34, Traj30, Traj29, Traj27, Traj21, Traj20, Traj15, Traj14, Traj12, Traj11, Psmb5, Pabpn1,
Myh7, Ngdn, Zfhx2, Thtpa, Pck2, Rec8, Ipo4, Nedd8, Gmpr2, Gm25887, Rabggta, Cideb, Cma1, Mcpt4, Gzmg, Gzmc, ENSMUSG00000114820, Cpap, Zmym5, Gm8983, Eef1akmt1, 1700039M10Rik, Gm33321, Rcbtb1, ENSMUSG00000021983,
4930563I02Rik, Spata13, Vmn1r-ps136, Kcnrg, ENSMUSG00000099039, Gm37420, ENSMUSG00000102151, Ints6, ENSMUSG00000084465, Gata4, Xkr6, Msra, Kif13b, Gm26225, Zfp395, Ccdc25, Chrna2, ENSMUSG00000080432, Gm24981, Gm20667, Stc1, ENSMUSG00000114833, Nkx3-1, Mir6950, Gm49417,
Ppp3cc, Polr3d, Mir320, Phyhip, Dmtn, Xpo7, Gm4606, Med4, Sucla2, Gm49165, Htr2a, ENSMUSG00000115002, Gm49200, Siah3, Gm23622, ENSMUSG00000115092, Serp2, Ccdc122, Lacc1, Gm49001, Gm49003, Gm48954, Gm48955, Akap11, Gm19098,
Mtrf1, ENSMUSG00000093684, Sugt1, Pcdh8, Gm49062, Gm32815, Gm48930, Bora, Mzt1, Cln5, Mycbp2, Slain1, ENSMUSG00000093192, Gm35909, ENSMUSG00000060143, ENSMUSG00000092664, Spry2, ENSMUSG00000088802, Gpc5, Gm32093, Oxgr1, Mbnl2, ENSMUSG00000097903, Ubac2, ENSMUSG00000085615,
Tm9sf2, Pcca, Gm49260, Ggact, 4930594M22Rik, AA536875, Gm22031, Rimoc1, Gm2093, C6, Gm2150, Gm16311, Nadk2, Ugt3a1, Spef2, Gm10389, Gm49068, C1qtnf3, Adamts12, ENSMUSG00000115017, Mtmr12, Gm38234, Gm49191, ENSMUSG00000051237, Gm5468,
Gm48996, ENSMUSG00000089639, Mir7117, ENSMUSG00000087836, ENSMUSG00000107924, Sema5a, Snhg18, ENSMUSG00000115140, Rpl30, ENSMUSG00000115685, Rida, Pop1, Nipal2, Osr2, Rgs22, Spag1, Gm34093, Pabpc1, ENSMUSG00000115127, Gm10384, ENSMUSG00000084382, ENSMUSG00000086125, Rrm2b, Odf1, Klf10,
Gm41307, Mir6951, Atp6v1c1, Gm45924, Lrp12, Gm49525, Gm49526, Gm49438, ENSMUSG00000115407, Gm25093, Pkhd1l1, ENSMUSG00000060530, Csmd3, ENSMUSG00000115137, Gm5215, Colec10, Enpp2, Taf2, Deptor, ENSMUSG00000101568, Gm49257, Mtbp, Mrpl13, Sntb1, ENSMUSG00000115200,
Gm49211, Zhx2, Tbc1d31, Klhl38, Anxa13, Gm24041, Tmem65, Tyw2, Rnf139, Gm49356, A1bg, ENSMUSG00000116498, Gm49498, ENSMUSG00000098308, Gm25628, Gm20405, Tmem71, Sla, Gm17035, Ndrg1, ENSMUSG00000091412, Trappc9, Gm7908, Ptk2, Adgrb1,
ENSMUSG00000093340, 4933427E11Rik, Them6, Ly6e, ENSMUSG00000101132, Gm37042, Ly6g2, Gm28113, Ly6h, Gpihbp1, Zfp623, ENSMUSG00000115946, Scrt1, Adck5, Gm49413, Kifc2, Zftraf1, Ppp1r16a, Gpt, Lrrc24, Zfp7, Gm49527, Gm49540, Apol6, ENSMUSG00000095245,
Apol9a, Apol10b, Apol8, Ift27, Gm49694, Ncf4, Gm26329, Mir6956, Gm10865, Gcat, ENSMUSG00000116287, Pick1, Gm49486, Gm16576, Apobec3, Gm24204, Enthd1, Mir6957, Sack1f, Tnrc6b, Mir5113, 8430426J06Rik, Slc25a17, Polr3h, Pmm1,
Gm5805, Xrcc6, Desi1, Srebf2, Cenpm, ENSMUSG00000098867, ENSMUSG00000118516, Cyp2d38-ps, Cyp2d26, Nfam1, Poldip3, Rnu12, Gm46495, Ttll12, Nup50, 5031439G07Rik, Gramd4, ENSMUSG00000089680, Cerk, ENSMUSG00000086424, Mapk12, Tymp, Mapk8ip2, ENSMUSG00000078847, Kif21a,
ENSMUSG00000087965, Lrrk2, ENSMUSG00000097068, Gm18815, ENSMUSG00000109770, Zcrb1, Pphln1, ENSMUSG00000116190, ENSMUSG00000043329, Ano6, ENSMUSG00000097643, Gm49173, Arid2, Scaf11, Slc38a2, Gm38144, Rpap3, Endou, Rapgef3, Or11m3, Snora2b, Ccnt1, ENSMUSG00000091050, Rnd1, Gm34152,
Wnt10b, Tuba1a, Gm49450, Tuba1c, Prph, Troap, Gm34284, Spats2, ENSMUSG00000095635, Racgap1, Cers5, Gm18890, Dip2b, Tmt1a, Slc11a2, Gm5475, Scn8a, Tamalin, A330009N23Rik, Nr4a1, Atg101, Gm36026, Soat2, Itgb7, Rarg,
Espl1, Gm49479, Pfdn5, Gm10337, Tarbp2, ENSMUSG00000099099, ENSMUSG00000098541, ENSMUSG00000099328, Hoxc10, Copz1, Mir148b, Zfp174, ENSMUSG00000005983, Ift38, ENSMUSG00000103481, Adcy9, Nmral1, Cdip1, Nudt16l1, Gm16861, Smim22, Sec14l5, Nagpa, Abat, Pmm2,
Tmem186, Atf7ip2, Emp2, ENSMUSG00000116274, Snn, ENSMUSG00000076258, Gm6305, Mir1945, Pla2g10, Rrn3, Ntan1, ENSMUSG00000099314, ENSMUSG00000089207, ENSMUSG00000098652, Prkdc, Mcm4, Yars2, Dnm1l, Spag6l, ENSMUSG00000116676, Mapk1, Ppil2, 2610318N02Rik, Mir130b, Mir301b,
Tmem191, Gm24927, Slc7a4, ENSMUSG00000116936, Slc25a1, Prodh, Mir185, Comt, Txnrd2, Hira, Mrpl40, B3gnt5, A930003A15Rik, ENSMUSG00000099233, Klhl24, ENSMUSG00000088049, Gm9536, Gm49750, Gm49607, Igf2bp2, Gm15651, Ahsg, Hrg, ENSMUSG00000087979, Eif4a2,
Snord2, Gm26447, Gm24201, Snora81, ENSMUSG00000104599, St6gal1, BC106179, Trp63, Gm26834, Gm6029, Lsg1, Fam43a, Gm49757, Gm49756, ENSMUSG00000098403, Bdh1, Gm536, Gm49705, Wdr53, Fbxo45, Ubxn7, Tnk2os, Fyttd1, Lrch3, 1700007L15Rik,
Slc12a8, Heg1, Umps, Gm15829, E130310I04Rik, Mylk, Hacd2, ENSMUSG00000116840, Adcy5, Hspbap1, ENSMUSG00000086324, Wdr5b, Fam162a, Mix23, Stfa1, ENSMUSG00000095851, Hcls1, Rabl3, Gtf2e1, Gsk3b, Nr1i2, ENSMUSG00000081651, Arhgap31, B4galt4, Gap43,
Gm9968, Gm15713, Tigit, Gm49735, Naa50, Atp6v1a, Usf3, Rmp64, Cd200r3, BC016579, ENSMUSG00000087066, Gm8824, ENSMUSG00000094301, Gm25723, Zpld1, Cep97, Tbc1d23, Or5ac20, Arl13b, Gm49627, Zfp654, Cggbp1, Gbe1, 4930500H12Rik, Gm30790,
Gm21816, Gm37063, Gm11146, E330011O21Rik, Btg3, D16Ertd472e, Gm23083, Gm49578, ENSMUSG00000116803, Mrpl39, Jam2, Atp5pf, ENSMUSG00000116993, Rwdd2b, Cct8, B130034C11Rik, ENSMUSG00000055972, Gm46546, Tiam1, Sod1, Hunk, Mir6367, Dnajc28, ENSMUSG00000087190, ENSMUSG00000116834,
Morc3, ENSMUSG00000116927, Cldn14, Gm49643, 1600002D24Rik, ENSMUSG00000085884, Gm49953, Gm49928, Lca5l, Mx1, Fam3b, Mx2, Ripk4, A630089N07Rik, Tiam2, ENSMUSG00000116813, Tulp4, ENSMUSG00000058542, ENSMUSG00000076038, Dynlt1a, Dynlt1f, Unc93a2, Rsph3a, Gm1604a, Pde10a,
6530411M01Rik, 4930452A19Rik, A230009B12Rik, Gm49962, Slc22a2, ENSMUSG00000117061, ENSMUSG00000092913, Acat2, Wtap, Sod2, ENSMUSG00000085705, Tcte2, Gm49936, Dact2, Gm34510, Gm34567, 4930474M22Rik, Thbs2, Wdr27, Phf10, ENSMUSG00000116655, ENSMUSG00000116718, Gm6686, 4933401D09Rik, ENSMUSG00000097379,
Gm5232, Lnpep, Mir99b, ENSMUSG00000092799, Mirlet7e, Mir125a, Spaca6, Has1, Zfp160, Zfp677, 9330136K24Rik, Zfp983, ENSMUSG00000117070, Zfp760, Zfp229, Zfp995, Zfp943, Zfp942, Gm7072, ENSMUSG00000098210, Paqr4, Dcpp2, Dcpp1, Rnps1, D330041H03Rik,
Eci1, E4f1, Npw, Ndufb10, Msrb1, Hagh, Fahd1, Mrps34, Nme3, Eme2, Ube2i, Cacna1h, Haghl, Rhbdl1, Capn15, Nme4, ENSMUSG00000094969, Atp6v0e, Cuta, Lemd2, Gm10505, Snrpc, ENSMUSG00000088022, ENSMUSG00000117084, ENSMUSG00000066170,
ENSMUSG00000097714, Stk38, ENSMUSG00000117007, Tbc1d22b, Tmem217, Tmem217b, Gm28052, Rnf8, ENSMUSG00000098374, ENSMUSG00000117376, Gm50016, Gm50017, Tuba-rs1, Gm50244, Gm50245, Slc37a1, Pknox1, ENSMUSG00000093323, Gm50455, Gm49999, ENSMUSG00000116414, Gm26549, A530088E08Rik, Cyp4f39, Cyp4f40,
Zfp763, Zfp101, Actl9, ENSMUSG00000089189, Ndufa7, Rps28, Kifc1, Daxx, BC051226, H2-K2, ENSMUSG00000092512, H2-K1, Slc39a7, Rxrb, Gm20427, Col11a2, Gm50333, H2-DMa, H2-Ob, H2-Aa, ENSMUSG00000083522, Pbx2, Dxo, Whr1, Nelfe,
Skic2, Cfb, Ehmt2, Neu1, Gm20481, Lsm2, ENSMUSG00000073415, Msh5, Ly6g6f, D17H6S53E, Gm20522, Bag6, Gm23442, H2-D1, H2-Q10, Pou5f1, Vars2, Flot1, ENSMUSG00000098716, 2410017I17Rik, H2-T7, ENSMUSG00000092366, Gm20495, Gm20447, ENSMUSG00000092457,
ENSMUSG00000092460, Or1o3, Gm25104, 9130008F23Rik, Cenpq, Mmut, Cd2ap, Tnfrsf21, Adgrf5, Pla2g7, Tdrd6, Clic5, ENSMUSG00000070209, ENSMUSG00000089849, Cdc5l, B230354K17Rik, Nfkbie, Mymx, Slc22a7, Cul9, Ptk7, Mrpl2, Klc4, Ppp2r5d, Pex6,
Rpl7l1, Mrps10, AI661453, Cimip3, Ccnd3, Gm20517, Bysl, Med20, Tfeb, Foxp4, Rftn1, Gm49906, Gm36931, Stap2, Sema6b, Uhrf1, Micos13, Lonp1, Nrtn, Khsrp, Tnfsf9, Gm11110, Nudt12, Efna5, ENSMUSG00000117060,
ENSMUSG00000080455, Man2a1, 4930583I09Rik, Tmem232, Vapa, Rab31, Gm49927, Washc1, Gm49930, Gm49931, Mtcl1, 1700016K05Rik, Gm49943, Gm36201, 2410021H03Rik, Zbtb14, ENSMUSG00000097282, Gm9320, Gm49910, Gm49916, Gm22858, Snord53, Pcare, Gm49923, Gm25406,
Gm18068, Gm31645, Gm50020, Gm31818, Vit, Cebpzos, Gm11096, Pkdcc, Mta3, ENSMUSG00000117611, Abcg8, Abcg5, Prepl, Camkmt, 2010106C02Rik, Gm50011, Pigf, Cript, ENSMUSG00000117414, Msh2, ENSMUSG00000117566, ENSMUSG00000105064, Gm1976, Gm20939, Gm50024,
Zfp438, Gm50065, ENSMUSG00000063087, Gm34804, Arhgap12, Rpl27-ps3, Gm50081, Gm35232, Gm18526, Fzd8, ENSMUSG00000117349, ENSMUSG00000117641, Gm50080, ENSMUSG00000092816, Rbbp8, Riok3, Ss18, Kctd1, Gm15485, Cdh2, Gm50082, Dsg2, Ttr, Gm16090, Garem1,
Klhl14, 4930426D05Rik, Asxl3, Dtna, Zfp24, Galnt1, Fhod3, ENSMUSG00000054745, ENSMUSG00000055771, Ammecr1l, Wdr33, Myo7b, ENSMUSG00000097413, Wdr36, Stard4, Gm10548, Brd8, Kif20a, Fam53c, Egr1, Gm26109, Ctnna1, Lrrtm2, Gm50145, ENSMUSG00000088059,
Mir1949, Snhg4, Paip2, Gm50163, ENSMUSG00000091842, Ube2d2a, Gm50371, ENSMUSG00000100320, Nrg2, Igip, Slc4a9, Eif4ebp3, Cd14, Zmat2, Taf7, Pcdhga5, BC037039, Gm29994, Rell2, Gnpda1, Arhgap26, Gm15334, Gm15336, ENSMUSG00000118117, Yipf5,
Kctd16, Plac8l1, Rbm27, Gm4013, Tcerg1, Eif3j2, ENSMUSG00000093208, Spink6, Npy6r, A930012L18Rik, Gm43425, Gm50263, Pggt1b, ENSMUSG00000095541, Gm49973, Sema6a, Tnfaip8, ENSMUSG00000086600, Hsd17b4, Prr16, Ftmt, Gm50457, Snx2, Gm50366, ENSMUSG00000104521,
ENSMUSG00000092866, Gm50385, Lmnb1, Slc12a2, Isoc1, Iigp1c, F830016B08Rik, Rps14, Arsi, Camk2a, Mir6982, ENSMUSG00000093026, Mir378a, Arhgef37, Csnk1a1, Bvht, ENSMUSG00000097324, ENSMUSG00000102778, Grpel2, Napg, Gm26972, Gm50104, St8sia3os, ENSMUSG00000118017, Zfp532,
ENSMUSG00000117992, Gm50115, Gm50462, Gm50119, Mir694, Gm50169, Cidea, B430212C06Rik, Gm50259, 4930546C10Rik, Gm4402, ENSMUSG00000064706, Ccdc68, Smad4, Elac1, D730045A05Rik, ENSMUSG00000076229, ENSMUSG00000117754, Smad2, Hdhd2, Ark2n, Haus1, Pstpip2, ENSMUSG00000087838, Epg5,
Gm2116, Rbfa, Ctdp1, ENSMUSG00000092973, Sall3, Gm50424, Zfp236, Gm10524, ENSMUSG00000117888, 4930592I03Rik, Gm52988, Gm50416, ENSMUSG00000118200, Gm50419, Tshz1, Ptgr3, Cyb5a, ENSMUSG00000089744, Socs6, Gm50432, Mrpl21, Ighmbp2, Cpt1a, Gm48683, ENSMUSG00000117739,
Gm50375, Tcirg1, Aldh3b1, Aldh3b2, ENSMUSG00000024869, Nudt8, 4833408A19Rik, Ndufv1, Gstp3, ENSMUSG00000097233, Rad9a, Gm30082, Pold4, Ssh3, Kdm2a, Mir6986, Rbm4b, Ctsf, Peli3, Mrpl11, Klc2, ENSMUSG00000117710, ENSMUSG00000098803, Sf3b2, Gm50203,
Gal3st3, Gm50208, Catsper1, Cst6, 4930481A15Rik, Drap1, AI837181, ENSMUSG00000088909, Ctsw, Efemp2, ENSMUSG00000117966, Map3k11, Pcnx3, Gm50315, ENSMUSG00000098865, Gm52998, Tm7sf2, Vps51, Arl2, Ppp2r5b, Sf1, ENSMUSG00000079467, Nrxn2, Gm14965, ENSMUSG00000052188,
Fkbp2, Vegfb, Dnajc4, Nudt22, Trpt1, Otub1, Gm17227, Rtn3, Plaat3, ENSMUSG00000118280, Nxf1, Tmem223, Tmem179b, Polr2g, Lbhd1, Gm49403, Ints5, Rom1, Mta2, Tut1, ENSMUSG00000080659, Gm50346, Fads2, Lrrc10b, Sdhaf2,
Cpsf7, A430093F15Rik, Prpf19, ENSMUSG00000101264, Fam111a, Or5b94, Gm49772, Cntf, Gm37997, ENSMUSG00000057990, Prune2, Gm50277, Gm22880, Gm50181, Carnmt1, C730002L08Rik, Tmc1, Gm50243, Gda, Abhd17b, Gm50130, Gm50136, Klf9, Mir1192, Smc5,
Gm50443, Fxn, Pip5k1b, ENSMUSG00000117979, Tmem252, Gm17800, Zng1, Dock8, Gm35438, Gm50113, Cdc37l1, Uhrf2, Dkk1, Prkg1, Sgms1os1, ENSMUSG00000098670, Ifit2, Gm50257, ENSMUSG00000118260, Ifit1, Ifit1bl2, Slc16a12, Gm50173, Mir107, A830019P07Rik,
Gm32081, Fgfbp3, Cpeb3, Lgi1, Noc3l, Tbc1d12, Hells, Cyp2c29, Cyp2c39, Cyp2c67, Cyp2c68, Cyp2c69, Cyp2c54, Cyp2c50, Cyp2c70, Blnk, Tm9sf3, Frat1, Frat2, Ubtd1, Pi4k2a, Avpi1, Zfyve27, Golga7b, Hpse2,
ENSMUSG00000025194, Dnmbp, Cwf19l1, Bloc1s2, ENSMUSG00000117958, Gm50334, Hif1an, Slf2, Gm25482, Lzts2, ENSMUSG00000117848, Kazald1, Lbx1, ENSMUSG00000100417, ENSMUSG00000114673, Nolc1, Elovl3, Fbxl15, Trim8, Gm6967, As3mt, Calhm2, Sfr1, Gsto1, Gm50442,
Gm45352, ENSMUSG00000118003, Smndc1, ENSMUSG00000117768, Gm50394, Gm16299, Shoc2, Bbip1, ENSMUSG00000118099, Casp7, Adrb1, Vwa2, Afap1l2, Pnlip, 1810018F18Rik, Hspa12a, Vax1, Emx2, Emx2os, ENSMUSG00000095530, ENSMUSG00000105118, Zfp950, ENSMUSG00000117782, Meig1, Gm13184,
Fam107b, Gm13175, ENSMUSG00000086018, Phyh, ENSMUSG00000081005, Nudt5, Cdc123, Dhtkd1, A230108P19Rik, Gm38386, ENSMUSG00000062319, Gata3un, ENSMUSG00000075534, Atp5f1c, Kin, 8030442B05Rik, Pfkfb3, Gm37565, Rsu1, Gm13270, Vim, Gm13326, Gm13330, Skida1, Mllt10,
Spag6, ENSMUSG00000081139, 4930426L09Rik, Pip4k2a, ENSMUSG00000098575, Gm13380, Gm13376, Gad2, Mir3967, Hnmt, Il1f10, Cacna1b, Gm37139, Nsmf, ENSMUSG00000092845, Entpd8, Tor4a, Sapcd2, Ubac1, Dnlz, ENSMUSG00000086779, Pmpca, Entr1, Sec16a, Gm13358,
Med22, Rpl7a, Gm23969, Rexo4, Gm25541, Gm13421, Col5a1, Olfm1, Ppp1r26, Gm13385, Barhl1, ENSMUSG00000089597, Mir133c, ENSMUSG00000048316, Prrt1b, Urm1, Cercam, ENSMUSG00000039798, ENSMUSG00000088348, Sptan1, Dync2i2, Set, Tbc1d13, Spout1, Kyat1,
Lrrc8a, Phyhd1, Dolpp1, Ier5l, Cstad, Gm22516, Fibcd1, ENSMUSG00000050592, Golga2, Naif1, Gm13412, Eng, Ptrh1, Lrsam1, Rpl12, Snora65, Gm13537, Mvb12b, C230014O12Rik, Mapkap1, Rabepk, Psmd5, Gm13448, Hc, Rab14,
Gsn, Glt6d2, Gm44063, Crb2, Gm13556, Gm27197, Gm13474, Gm13504, Lrp1b, Kynu, Gm13477, Mir5129, ENSMUSG00000098367, ENSMUSG00000099117, ENSMUSG00000081272, Lypd6, ENSMUSG00000085429, Gm13498, Gm13491, Nmi, Cacnb4, Fmnl2, Kcnj3, Galnt5, ENSMUSG00000091922,
Acvr1, Gm13559, Marchf7, Gm13571, Ly75, Tank, Gm24138, Scn2a, Csrnp3, Scn1a, ENSMUSG00000085386, Scn7a, Cers6, Gm38377, Nostrin, Spc25, Abcb11, Dhrs9, Ppig, Tlk1, Dync1i2, Dlx1, Dlx1as, Dlx2, Gm13647,
ENSMUSG00000084794, Itga6, ENSMUSG00000085439, Scrn3, Cirsr, ENSMUSG00000087176, Atf2, Atp5mc3, Gm14425, Gm13656, Agps, Plekha3, Cwc22, Gm14469, Gm22606, Nckap1, Zfp804a, Itgav, Zswim2, Selenoh, Med19, Tmx2, Gm28635, ENSMUSG00000099206, Zdhhc5,
Clp1, Ssrp1, Or5m11, Fnbp4, Mtch2, ENSMUSG00000118479, Madd, Pacsin3, Arfgap2, Ckap5, Mdk, Dgkz, ENSMUSG00000083951, Slc35c1, ENSMUSG00000085293, Gm13792, Prdm11, Ext2, Alkbh3os1, Hsd17b12, ENSMUSG00000075020, Trim44, ENSMUSG00000083495, ENSMUSG00000076233, ENSMUSG00000082845,
Lmo2, D430041D05Rik, Depdc7, Qser1, Prrg4, Eif3m, Wt1, Wt1os, ENSMUSG00000098459, Gm14014, Arl14ep, Bdnf, Gm45346, ENSMUSG00000082512, Or4f52, Dph6, Gm13972, G630016G05Rik, ENSMUSG00000086328, D330050G23Rik, ENSMUSG00000081842, Rasgrp1, 4930412B13Rik, Gm29233, Knstrn,
Bahd1, Chst14, Ccdc32, Dnajc17, Zfyve19, Vps18, Chac1, Nusap1, Oip5, Ndufaf1, Rtf1, Itpka, Ltk, Mga, Capn3, Haus2, Lrrc57, Cdan1, Tmem62, ENSMUSG00000105465, Epb42, Tgm7, Gm22953, Gm14021, Trim69,
Gm24409, Slc28a2, ENSMUSG00000081219, Slc30a4, Sema6d, Slc24a5, Myef2, ENSMUSG00000087682, Secisbp2l, Slc27a2, ENSMUSG00000074846, Sppl2a, Itpripl1, Stard7, ENSMUSG00000103957, Adra2b, ENSMUSG00000084628, Nphp1, Gm14010, Mertk, Gm10762, Chchd5, AI847159, Slc20a1, Gm56350,
Stk35, Nop56, Atrn, ENSMUSG00000085566, Adissp, Spef1, Mavs, Pank2, ENSMUSG00000082044, ENSMUSG00000083671, ENSMUSG00000086831, 5330413P13Rik, Cds2, Mcm8, Trmt6, Lrrn4, Gm14094, ENSMUSG00000086650, Hao1, Plcb4, Gm36967, Gm28214, Gm14062, Ndufaf5, Esf1,
ENSMUSG00000086450, Kif16b, Bfsp1, Rrbp1, Gm5535, Polr3f, Dzank1, Slc24a3, Gm14092, A530006G24Rik, Foxa2, ENSMUSG00000099304, Thbd, Gm14120, Napb, Zfp120, Zfp937, Gm14128, Gm23598, Fkbp1a, Snph, Fam110a, Scrt2, Srxn1, Tbc1d20,
Sox12, Defb19, Mcts2, ENSMUSG00000082318, Bcl2l1, Tm9sf4, ENSMUSG00000079001, Commd7, Mapre1, Cbfa2t2, Eif2s2, ENSMUSG00000084897, Dynlrb1, Ncoa6, Ggt7, Cep250, Phf20, Myl9, 5430405H02Rik, Ndrg3, Tgm2, Lbp, Gm23925, Gm25129, Ppp1r16b,
ENSMUSG00000094247, Emilin3, Gm11451, Kcnk15, Rims4, Ywhab, Stk4, Matn4, Sys1, Gm14302, Gm20458, Pigt, Eppin, Wfdc3, Ube2c, ENSMUSG00000086453, Zswim1, Pltp, Cd40, Elmo2, Zfp334, ENSMUSG00000084816, Sulf2, ENSMUSG00000085618, ENSMUSG00000088926,
Prex1, Gm11470, Slc9a8, ENSMUSG00000085914, Gm20431, Peds1, Adnp, Mocs3, Dpm1, ENSMUSG00000093752, Gm14237, Nfatc2, Atp9a, Zfp217, Dok5, Pck1, Npepl1, Prelid3b, Phactr3, Cdh4, Taf4, 4921531C22Rik, Mtg2, Hrh3, Rps21,
Mir3091, Mir133a-2, Slco4a1, Ythdf1, Col20a1, Gm25184, Dnajc5, Pcmtd2, ENSMUSG00000103881, Zfhx4, Gm8826, Il7, Hey1, C230057A21Rik, Gm37647, ENSMUSG00000104092, Rbis, Ca13, Ca3, Ca2, Ythdf3, ENSMUSG00000102646, ENSMUSG00000096391, ENSMUSG00000102699, Mtfr1,
Pde7a, BC002189, Crh, Gm17771, Mir7007, Gm43674, Tbl1xr1, ENSMUSG00000103293, Gm37136, Nlgn1, Mir466q, Mannr, Gm15462, Gm38080, Cldn11, Gm37123, Gnb4, Pex5l, ENSMUSG00000098622, ENSMUSG00000098254, Gm21388, Dcun1d1, Gm43205, Anxa5, 1810062G17Rik,
ENSMUSG00000083388, Il2, Gm12532, Afg2a, Nudt6, Spry1, Gm42922, Gm42752, Gm43308, ENSMUSG00000092891, 1700017G19Rik, Plk4, Abhd18, 6430590A07Rik, ENSMUSG00000106000, D3Ertd751e, Sclt1, Gm37268, ENSMUSG00000065381, Pcdh18, Gm29230, Naa15, Gm37646, Setd7, Gm38334,
Mgst2, Gm37261, Gm43472, Exosc8, Alg5, Smad9, Spart, Dclk1, Gm43548, Mab21l1, Tm4sf1, Tm4sf4, ENSMUSG00000083538, Gm26671, Gm43098, ENSMUSG00000088570, Gm43730, Tsc22d2, Erich6, Rpl13-ps6, ENSMUSG00000036381, Gm43589, Aadac, Gm24382, Tgif1-ps
